Organism: Homo sapiens
Source: DSigDB
Evidence: text mining of abstracts

Genes named with it (2):
- DDT (D-dopachrome tautomerase): PMID 24210596, 21093969, 23037812, 23168331, 22694834, 21722941
- KRT6B (keratin 6B): PMID 21526819, 20131785, 22982472, 24291562, 23867696, 20811633

Compound: MIREX
